Organism: Homo sapiens
Source: Enrichr library CellMarker Augmented 2021
Set type: marker genes of a cell type
Resource: http://biocc.hrbmu.edu.cn/CellMarker/

Genes (96):
SLC25A20, EMC3, MYL12A, MYD88, CPQ, IRF2, SP140L, SUCLG1, COMMD3, OSTF1, GLRX, CCNDBP1, RTP4, IFI35, ACAA1, CD36, NMRK1, PSME2, NMI, ACSL1, POLD4, OAS1, GBP2, PHF11, TRIM34,
RAB27A, PEX2, CALCOCO2, IDNK, ARHGDIB, DHRS4L2, NDUFB5, PSMB8, SP110, PPCS, KRCC1, UBA7, GSTK1, SDHD, HADHB, POLR3GL, NAAA, CARD16, CHURC1, DHRS12, B2M, CAT, ERP44, LMBRD1, ETFDH,
DHRS7, TAPBPL, DECR1, IFIH1, IL10RB, MTIF3, VPS29, ARL6IP5, LAP3, MPC1, SP100, SUCLG2, PARP9, LACTB, CASP1, DTX3L, FMO4, PSMB9, HADHA, MPPE1, CTSO, DHRS4, APOL3, SCP2, CASP4,
CTSS, ARLN, APOL1, TMBIM4, TANK, HMGCL, SAMD9L, CD58, ANXA4, TMEM59, VAMP5, TMEM9B, MFSD1, CTBS, ATP6V0E1, RMDN1, GBP3, DENND2D, PPP2R5A, PSME1, TNFSF10

Set: Interstitial cell:Dorsolateral Prefrontal Cortex
